microRNA set: mitochondrion to lysosome transport (GO:0099074)
Species: Homo sapiens
Database: miEAA, GO Annotations indirect mature

microRNAs (61):
- hsa-miR-1203
- hsa-miR-1303
- hsa-miR-1343-5p
- hsa-miR-15b-5p
- hsa-miR-181a-5p
- hsa-miR-1827
- hsa-miR-193b-5p
- hsa-miR-19a-3p
- hsa-miR-19b-3p
- hsa-miR-203b-3p
- hsa-miR-219b-3p
- hsa-miR-24-3p
- hsa-miR-25-5p
- hsa-miR-26b-5p
- hsa-miR-27a-3p
- hsa-miR-27b-3p
- hsa-miR-302f
- hsa-miR-3140-5p
- hsa-miR-3150a-3p
- hsa-miR-3153
- hsa-miR-3175
- hsa-miR-3187-3p
- hsa-miR-335-5p
- hsa-miR-342-3p
- hsa-miR-3659
- hsa-miR-3689d
- hsa-miR-4435
- hsa-miR-4649-3p
- hsa-miR-4658
- hsa-miR-4667-5p
- hsa-miR-4668-5p
- hsa-miR-4669
- hsa-miR-4700-5p
- hsa-miR-4701-5p
- hsa-miR-4722-5p
- hsa-miR-4731-5p
- hsa-miR-4755-3p
- hsa-miR-4768-3p
- hsa-miR-483-5p
- hsa-miR-493-3p
- hsa-miR-499a-3p
- hsa-miR-499b-3p
- hsa-miR-548s
- hsa-miR-5589-5p
- hsa-miR-5680
- hsa-miR-574-5p
- hsa-miR-588
- hsa-miR-590-3p
- hsa-miR-658
- hsa-miR-6733-5p
- hsa-miR-6739-5p
- hsa-miR-6763-5p
- hsa-miR-6790-5p
- hsa-miR-6808-5p
- hsa-miR-6825-5p
- hsa-miR-6851-5p
- hsa-miR-6893-5p
- hsa-miR-7158-3p
- hsa-miR-8089
- hsa-miR-939-5p
- hsa-miR-940
